Organism: Homo sapiens
Source: Enrichr library Orphanet Augmented 2021
Set type: genes associated with a disease
Resource: http://www.orphadata.org/

Genes (103):
ARHGAP11A, ASPM, ATAD2, BLM, BRCA1, BUB1, BUB1B, C5orf34, CCNA2, CCNB1, CCT2, CCT6A, CDC25A, CDC6, CDC7, CDCA2, CENPF, CENPH, CENPI, CHEK1, CIP2A, CKAP2, CKAP5, CPSF3, CSE1L,
DEPDC1B, DHX9, DLGAP5, DNA2, DSCC1, DTL, ECT2, ERCC6L, EXO1, FANCB, FANCI, FBXO5, GINS1, GMPS, HELLS, HMMR, HSPD1, KDM1A, KIF11, KIF15, KIF18A, KIF2C, KNTC1, LIN9, LRPPRC,
MAD2L1, MCM10, MCM3, MCM4, MCM6, MLH1, MND1, MSH2, MSH6, NASP, NCAPG, NCAPG2, NDC1, NDC80, NPM1, NUF2, NUP107, NUP155, NUP160, NUP205, ORC1, PAICS, PARPBP, PLK4, POLA1,
POLE2, POLQ, PPAT, PRIM1, PRKDC, RACGAP1, RAD51AP1, RAD54B, RAD54L, RFC3, RFC4, RRM1, SMC2, SMC3, SMC4, SPDL1, SUPT16H, SUV39H2, TICRR, TMPO, TPX2, TTK, UBA2, UBE2T, WDHD1,
XPO1, XRCC5, ZWILCH

Gene set: Muir-Torre syndrome ORPHA:587
